Lagging Strand Synthesis
Homo sapiens, miEAA, miRPathDB Reactome mature

microRNAs (10):
- hsa-let-7e-5p
- hsa-miR-193b-3p
- hsa-miR-24-3p
- hsa-miR-3118
- hsa-miR-3945
- hsa-miR-4253
- hsa-miR-4513
- hsa-miR-6855-3p
- hsa-miR-6862-5p
- hsa-miR-888-3p
